Set: PMC9842507-41417 2022 522 MOESM15 ESM.xlsx-Up Gene Meta-Supplement Table 7 Significant Genes In Sublines
Species: Homo sapiens
Database: Enrichr library Rummagene signatures
Study: PMC9842507
Set type: gene sets mined from supplementary tables of open-access papers
Resource: https://rummagene.com/

Labelled up (391):
PLEKHB1, SLFN11, COL6A1, PRKG2, BIN1, RARB, SLA, PLA2G3, NAV1, RTKN2, PRTG, WFDC1, SIGLEC14, TSC22D3, STUM, EPB41L4A, MNDA, EGR3, LINGO1, KLK1, MAGEA9, SLITRK5, SULT1C2, ALOX5AP, LRRC4B,
PCSK1, PRRT4, TEX15, TLCD5, ITGB5, CFAP161, IL6R, AFF3, TMEM170B, MERTK, IGLON5, PTGDR2, SP9, CD200R1, TTLL10, MEGF6, IFIT1, DNAAF11, APLP1, SRC, MEIS1, ASIC1, MYO5C, MPL, PGAP1,
VIM, MAGEA4, SAMHD1, SFRP5, KL, SLC8A3, BEGAIN, ENC1, CCNO, TNR, SLC16A9, TEAD4, FRAS1, SLFN5, PFN2, MECOM, ACVRL1, CD300LF, MAGEA2, LURAP1L, KCNMB4, EPHA2, TMEM37, GPR35, L3MBTL1,
MAB21L1, TEK, SMARCD3, NRCAM, TMEM132A, COL6A6, ARHGEF28, FMNL2, PDZD4, TM4SF1, PALD1, DEPTOR, NR5A1, SIGLEC15, MAGEA2B, ATXN1, PXDC1, IFI44L, FEV, GCNT4, TBL1X, PTPRCAP, SOX8, NXF3, TNFSF15,
CRABP1, HS3ST3A1, PLEK, KCNJ11, CAPN11, RUSC2, PLCE1, MAP1B, DMXL2, ARHGEF9, SLCO3A1, ADGRB3, C1RL, GPX8, GNB5, LHFPL6, SOWAHC, FGFBP3, ENTPD1, CD200R1L, MYOF, UNC5C, SH2D1B, GPRC5C, FSD1,
NPDC1, CFAP210, KLF7, NKX3-1, RAB3C, EPAS1, GPR65, GP5, MTX3, BCL11A, ENAH, ANXA3, AFAP1, F8, PYHIN1, MCC, SPX, SORT1, SCRT2, ITGA8, EPB41L1, CLMN, GP9, DHRS9, TUSC3,
CCL2, CYP2J2, HOMER1, BEX1, PRR5L, ANKEF1, MAG, DHRS1, KIRREL2, CPNE1, SARM1, ITGAM, ULBP1, ABTB2, TBL1Y, APLN, EVI2A, PCOLCE2, TRPM2, HECTD2, LAMB1, OGFRL1, RTN4R, IL3RA, TTC8,
CKMT1B, CALN1, OGDHL, PLD4, PCDH20, LRP3, LRATD1, COLGALT2, ENPP4, PTPRU, SLC44A2, FLACC1, F2RL2, LMF1, FRK, TIGAR, MPPED2, GALNT14, L1CAM, SGSM1, FGF13, MMRN1, CDH2, ROPN1L, PROCR,
SGCZ, ALDH7A1, PERP, COL24A1, GALNT3, GJB2, PRAM1, COMMD8, BEX2, LRIG3, KLRG1, NCALD, MAGEA12, TERT, COBLL1, ETNK2, PTPN14, IFIT1B, SIGLEC5, TRIM67, DPYSL5, IGF2BP2, KRT73, SLC35G1, MAGEA3,
KCND1, LMCD1, PODXL, IGFBP5, SYT6, TGFB1I1, IGF2BP1, GPR85, RGS3, DENND2B, LIMCH1, PTAFR, IL17RE, HEG1, SUSD5, MAGEA10, MAGEA11, SH3RF2, PLEKHA6, VSTM2L, MPP2, USH1C, ATP10D, PDE4B, MAGEA6,
MAGEA1, GOLGA7B, MED12L, RPS6KA2, PDE6G, ULBP3, LRRC20, SLC2A13, SLFN13, WLS, ABLIM1, TP53I11, FAM50B, OLFM2, CA14, KIF17, ADAMTS19, ARHGAP29, KANK1, NKPD1, WDR54, NFATC2, EXTL1, CDA, MVB12B,
DUSP5, SMAD7, CHD5, DISC1, BMPER, NOSTRIN, SARDH, ANKS1B, TBR1, SLA2, ULBP2, AZIN2, LRP2, DDX25, GPRIN3, CDH5, RAB44, GATM, BRSK2, ZBTB16, PLEKHA7, ASIC4, MAGEA8, HAPLN3, DAB2,
COL6A2, PPM1L, TRPC1, FREM1, RNF157, IQSEC3, ZNF853, GFI1, CDK18, DOCK10, CD1D, NDUFS3, CD93, NKX3-2, ZNF334, FBLN1, PKDCC, SLC1A3, THBS1, JAG2, DACH1, ZNF488, CKMT1A, SEPTIN10, PTK7,
SPEG, ADORA2A, MMRN2, RAB27B, TRAF3IP3, SEMA3A, CDON, TREML2, NOS1AP, JAK3, MAFB, NCCRP1, FYN, PTPN5, AOC1, ADH1C, PIEZO2, ADAM22, IRX3, SERPING1, CTF1, RASGRP1, TNIK, LY75, NGEF,
MAGEA9B, B4GALNT3, EGF, JCAD, CD48, ITGB1BP2, MAPK10, RGL1, ADH1B, ASPHD1, GPR63, LIN28B, LSM2, COL2A1, ADH1A, GASK1A, TTC39C, CYFIP2, CRYBB1, PPP1R14C, CNIH2, TRIM2, VASH1, NEDD9, MYO5A,
ACTN3, A2M, LY75-CD302, LANCL3, ADRA1D, DLG3, PCBP3, FCER2, BAMBI, B3GNT3, COL27A1, PADI4, ADAM11, FGD1, RETN, PTPRF
